lysine biosynthetic process (GO:0009085)
Saccharomyces cerevisiae, YeastEnrichr library GO Biological Process 2018

Set type: genes annotated to a Gene Ontology biological process

Genes (9):
LYS21, LYS5, LYS2, LYS9, LYS1, LYS4, LYS12, LYS20, HOM3
